CAL51 BREAST
Homo sapiens, Enrichr library Cancer Cell Line Encyclopedia

Set type: genes highly expressed in a cancer cell line relative to other lines
Resource: https://portals.broadinstitute.org/ccle/home

Genes (109):
- ACE2 (angiotensin converting enzyme 2)
- ADAMTS9 (ADAM metallopeptidase with thrombospondin type 1 motif 9)
- ADAMTSL3 (ADAMTS like 3)
- ADH1C (alcohol dehydrogenase 1C (class I), gamma polypeptide)
- AGTR1 (angiotensin II receptor type 1)
- AKAP19 (A-kinase anchoring protein 19)
- BBS5 (Bardet-Biedl syndrome 5)
- BCL9 (BCL9 transcription coactivator)
- BMPR1B (bone morphogenetic protein receptor type 1B)
- CA5B (carbonic anhydrase 5B)
- CA8 (carbonic anhydrase 8 (inactive))
- CALCRL (calcitonin receptor like receptor)
- CEP162 (centrosomal protein 162)
- CHST9 (carbohydrate sulfotransferase 9)
- CILP (cartilage intermediate layer protein)
- CLEC4F (C-type lectin domain family 4 member F)
- COBLL1 (cordon-bleu WH2 repeat protein like 1)
- COL26A1 (collagen type XXVI alpha 1 chain)
- CTNNB1 (catenin beta 1)
- CTTNBP2 (cortactin binding protein 2)
- CYP1B1-AS1 (CYP1B1 antisense RNA 1)
- CYS1 (cystin 1)
- DACT2 (dishevelled binding antagonist of beta catenin 2)
- DDX4 (DEAD-box helicase 4)
- DGCR5 (DiGeorge syndrome critical region gene 5)
- DPPA2 (developmental pluripotency associated 2)
- EDNRA (endothelin receptor type A)
- EFR3B (EFR3 homolog B)
- ERBB4 (erb-b2 receptor tyrosine kinase 4)
- ERCC6L2 (ERCC excision repair 6 like 2)
- FABP3 (fatty acid binding protein 3)
- FGF18 (fibroblast growth factor 18)
- FLJ21369
- FOLR1 (folate receptor alpha)
- FRZB (frizzled related protein)
- GPC3 (glypican 3)
- GYG2 (glycogenin 2)
- HIGD1A (HIG1 hypoxia inducible domain family member 1A)
- HOXD4 (homeobox D4)
- IDO1 (indoleamine 2,3-dioxygenase 1)
- IDO2 (indoleamine 2,3-dioxygenase 2)
- KCNC4 (potassium voltage-gated channel subfamily C member 4)
- KCP (kielin cysteine rich BMP regulator)
- KLF3-AS1 (KLF3 antisense RNA 1)
- LEFTY1 (left-right determination factor 1)
- LHX9 (LIM homeobox 9)
- LIN28A (lin-28 RNA binding posttranscriptional regulator A)
- LINC00472 (long independently transcribed non-coding RNA 472)
- LIPG (lipase G, endothelial type)
- LOC100129098 (uncharacterized LOC100129098)
- LOC100133311
- LOC100505650
- LOC100505967
- LOC100506421
- LOC100507106
- LOC100507266
- LOC100507311
- LOC285370
- LOC285419
- MAL (mal, T cell differentiation protein (MAL blood group))
- MMP11 (matrix metallopeptidase 11)
- MSX1 (msh homeobox 1)
- MTA2 (metastasis associated 1 family member 2)
- MYL11 (myosin light chain 11)
- OPRK1 (opioid receptor kappa 1)
- OSGIN2 (oxidative stress induced growth inhibitor family member 2)
- PARD6B (par-6 family cell polarity regulator beta)
- PAX2 (paired box 2)
- PCDH20 (protocadherin 20)
- PDE3A (phosphodiesterase 3A)
- PDPN (podoplanin)
- PLEKHG4B (pleckstrin homology and RhoGEF domain containing G4B)
- POU3F3 (POU class 3 homeobox 3)
- PRDM6 (PR/SET domain 6)
- PREX2 (phosphatidylinositol-3,4,5-trisphosphate dependent Rac exchange factor 2)
- PRODH (proline dehydrogenase 1)
- PRRX2 (paired related homeobox 2)
- PRSS35 (serine protease 35)
- PTGER2 (prostaglandin E receptor 2)
- PTPN5 (protein tyrosine phosphatase non-receptor type 5)
- PTPRD (protein tyrosine phosphatase receptor type D)
- RASL12 (RAS like family 12)
- RASSF9 (Ras association domain family member 9)
- RHEX (regulator of hemoglobinization and erythroid cell expansion)
- ROBO2 (roundabout guidance receptor 2)
- SCIN (scinderin)
- SEMA3D (semaphorin 3D)
- SH3GL2 (SH3 domain containing GRB2 like 2, endophilin A1)
- SHROOM4 (shroom family member 4)
- SLC12A3 (solute carrier family 12 member 3)
- SLC44A5 (solute carrier family 44 member 5)
- SLC60A2 (solute carrier family 60 member 2)
- SMOC2 (SPARC related modular calcium binding 2)
- SOST (sclerostin)
- SOSTDC1 (sclerostin domain containing 1)
- SOX17 (SRY-box transcription factor 17)
- SPRY1 (sprouty RTK signaling antagonist 1)
- STX18 (syntaxin 18)
- TMEM178A (transmembrane protein 178A)
- TNNC1 (troponin C1, slow skeletal and cardiac type)
- TRPC6 (transient receptor potential cation channel subfamily C member 6)
- TSHB (thyroid stimulating hormone subunit beta)
- USP44 (ubiquitin specific peptidase 44)
- WDR91 (WD repeat domain 91)
- XK (X-linked Kx blood group antigen, Kell and VPS13A binding protein)
- ZDHHC8BP (ZDHHC8B, pseudogene)
- ZNF423 (zinc finger protein 423)
- ZNF749 (zinc finger protein 749)
- ZNF770 (zinc finger protein 770)
